PMC4237393-pone.0113190.s006.xls-Geneset 8-White --- DHT Charaffe - Breast Cancer Luminal Vs Mesenchymal Dn
Homo sapiens, Enrichr library Rummagene signatures

Study: PMC4237393
Set type: gene sets mined from supplementary tables of open-access papers
Resource: https://rummagene.com/

Labelled down (439):
AAK1, ABCC4, ACTA2, ACTG1, ACTN1, ACTR2, ADAMTS12, ADAMTS5, ADD3, ADORA2B, AGPS, AHNAK2, AIDA, AK5, AKAP12, AKR1B1, AKR1C1, AKR1C2, AKR1C3, AKR1C4, AKT3, ALKBH5, ALPK2, ANKH, ANKRD28,
ANLN, ANTXR1, ANTXR2, ANXA1, ANXA2, ANXA2P2, ANXA5, AP1S2, ARAP3, ARHGAP21, ARHGAP23, ARSJ, ASAP1, ASB1, ASXL1, ATM, ATP10D, AXL, B3GNT5, BACH1, BAG2, BASP1, BCAT1, BCHE, BDNF,
BICD2, BIN1, BIRC5, BMAL2, BNC2, BUB1, C1S, CALD1, CASP1, CAV1, CAV2, CAVIN1, CAVIN2, CAVIN3, CCDC50, CCDC82, CCDC88A, CD44, CD68, CD99, CDC20, CDC27, CDH11, CDK6, CDKN2C,
CENPV, CEP170, CFL2, CHST2, CHST3, CHSY1, CIBAR1, CKAP2L, CLIP2, CLMP, CMTM3, CMTM7, CNRIP1, COL13A1, COL4A1, COL4A2, COL5A1, COL6A1, COL6A2, COL6A3, CORO1C, CORO2B, CPNE2, CRIM1, CRTAP,
CSRP2, CTNNAL1, CTSC, CUL4B, CXCL1, CXCL2, CXCL3, CYP26B1, DAB2, DCBLD2, DENND5A, DEPDC1, DHX33, DIPK1A, DKK3, DMD, DNAJB4, DNM1, DOCK10, DPY19L1, DPYD, DSE, DZIP1, ECHDC1, EDIL3,
EFEMP2, EGFR, EHBP1, EIF5A2, ELAVL1, ELK3, EMILIN2, EMP3, ENG, EPB41L2, EPHA2, ERFE, ETS1, ETV5, EVA1A, EXT1, EXTL2, EYA4, F2RL2, FAM171A1, FAM20C, FAS, FAT4, FBLIM1, FBN1,
FER, FEZ2, FHL1, FHOD3, FLI1, FLNC, FLRT2, FMNL2, FOSL1, FOSL2, FOXC1, FOXF2, FOXQ1, FSCN1, FST, FSTL1, FXYD5, FZD2, FZD7, G0S2, GADD45A, GFPT2, GJA1, GLIPR1, GLIPR2,
GLIS3, GLS, GNAI1, GNG11, GNG12, GNG2, GPR161, GPR176, GPRC5B, GPX8, GRK5, GSDME, GSTP1, GULP1, HACD1, HAS2, HEG1, HJURP, HMGA2, HRCT1, HRH1, HSD17B11, HTRA1, HYCC1, IFNGR2,
IGF2BP2, IGF2BP3, IGFBP6, IGFBP7, IGFBPL1, IL11, IL15, IL6, IL7R, ILF3, INHBA, INPP1, IPO5, IRAK2, ITGAV, ITM2C, ITPRID2, ITPRIP, ITSN1, JAG1, KANK2, KATNAL1, KCTD12, KIF18B, KIF3C,
KIRREL1, LAMB1, LAMC1, LARP6, LAYN, LBH, LHFPL6, LIX1L, LOXL1, LOXL2, LPAR1, LRRK1, LTBP2, LUZP1, LYN, MALT1, MAML2, MAP1B, MAP4K4, MAP7D1, MAPRE1, MARVELD1, MCAM, MCFD2, MDFIC,
MET, MFGE8, MID1, MMP2, MNDA, MPP1, MPRIP, MRC2, MSN, MSRB3, MTCL1, MTMR2, MXRA7, MYLK, NAB1, NAP1L5, NAV1, NAV3, NCAPG, NDC80, NDEL1, NECTIN3, NEXN, NID2, NMNAT2,
NMT2, NNMT, NOL7, NOL9, NONO, NR2F1, NR3C1, NRP1, NT5E, NUP155, NUP88, OSMR, P3H1, P3H2, PABPC4, PAFAH1B1, PALM2AKAP2, PAPPA, PARVA, PDE4A, PDE7B, PDGFA, PDGFC, PELO, PFAS,
PFKP, PHLDA1, PHLDB2, PICALM, PIK3CD, PIM1, PLAT, PLAU, PLK1, PLP2, PMP22, PNMA2, POGLUT3, POPDC3, PPP1R18, PPP4R1, PRKCA, PRKD3, PRNP, PROS1, PRR16, PSMB2, PSMB6, PSMB9, PSMD1,
PTGS2, PTPRM, PTTG1, PTTG2, PTTG3P, PTX3, PXDN, PYGL, PYHIN1, QKI, RAB31, RAB34, RAB8B, RAI14, RALBP1, RBMS3, RFLNB, RFTN1, RGS2, RGS20, RGS4, RNF145, RNF182, RTN4, RUNX2,
S100A2, SACS, SDCBP, SEMA3A, SERPINE1, SERPINE2, SFPQ, SFRP1, SGCB, SGTB, SH2B3, SH2D5, SH3GLB1, SH3KBP1, SHOX2, SKP2, SLC16A7, SLC25A37, SLC35B4, SLIT2, SMAD3, SMAD9, SNAI2, SNRPD1, SNX7,
SOCS3, SPAG9, SPARC, SPDL1, SPRY2, SPTBN1, SRGN, SRPX, STAMBPL1, STIL, STK10, STRADB, STX2, SV2A, SYDE1, TAP2, TBC1D1, TCEAL9, TEAD1, TFPI, TGFB1, TGFB1I1, TGFB2, TGFBI, TGFBR2,
TIMP1, TIMP2, TLCD3A, TMEM158, TNFAIP3, TNFRSF10A, TNFRSF10B, TNFRSF10C, TNFRSF10D, TOX, TPM1, TRAF3, TRAM2, TRIO, TTL, TUBB, TUBB6, TWIST2, TWSG1, TYMS, UBASH3B, UBE2G1, UBLCP1, UPP1, VCL,
VIM, VPS54, WASHC4, WIPF1, WLS, WNT5B, WWTR1, ZC3H12C, ZCCHC24, ZDHHC2, ZEB1, ZIC2, ZMYM6, ZYG11B
